anion binding
Mus musculus, Gene Ontology annotations

Binding to an anion, a charged atom or group of atoms with a net negative charge.

Identifier: GO:0043168
Parent terms: is a ion binding
Child terms with annotated genes: inositol hexakisphosphate binding (5); phosphatidylserine binding (75); UTP binding (4); CTP binding (2); ATP binding (1171); GTP binding (327); phosphatidylinositol-3,4,5-trisphosphate binding (46); FMN binding (15); phosphatidylinositol-5-phosphate binding (22); AMP binding (20); GMP binding (4); GDP binding (76); pyridoxal phosphate binding (54); cAMP binding (22); cGMP binding (12); thiamine pyrophosphate binding (8); phosphopantetheine binding (1); chloride ion binding (12); carboxylic acid binding (232); dATP binding (4); dGTP binding (1); phosphatidylinositol binding (115); ethanol binding (2); cyclic-di-GMP binding (1); lysophosphatidic acid binding (8); S-nitrosoglutathione binding (3); phosphate ion binding (14); sulfate binding (6); alkanesulfonate binding (2); glutathione binding (20); ADP binding (45); inositol 1,3,4,5 tetrakisphosphate binding (5); suramin binding (2); 3'-phosphoadenosine 5'-phosphosulfate binding (12); flavin adenine dinucleotide binding (95); 2',3'-cyclic GMP-AMP binding (2); fructose-6-phosphate binding (5); phosphatidylinositol-4-phosphate binding (39); phosphatidic acid binding (26); NADP+ binding (6); NADPH binding (21); NAD+ binding (19); NADH binding (4); inositol 1,4,5 trisphosphate binding (14); bicarbonate binding (1); ADP-D-ribose binding (3); coenzyme A binding (6); acyl-CoA binding (24); phosphatidylglycerol binding (20); ceramide 1-phosphate binding (5); riboflavin binding (1); phosphatidylinositol bisphosphate binding (137); enterobactin binding (2); Ac-Asp-Glu binding (1)
Aspect: molecular function
Further genes annotated only to more specific terms: 2314
Evidence codes: IEA electronic annotation; ISO sequence orthology

Genes annotated directly (1):
- Tg (thyroglobulin): enables, ISO

Genes annotated directly: enables, IEA (4):
Adap1, Nod2, Plcd1, Ucp1
